# Aromatase deficiency

Organism: Homo sapiens
Source: Enrichr library Rare Diseases AutoRIF ARCHS4 Predictions
Set type: genes associated with a disease
Resource: https://amp.pharm.mssm.edu/geneshot/

Genes (200):
ABCA8, ABCD1, ADAM12, AFF4, ALAD, ALDH3A2, AMHR2, AOX1, APOE, ARHGEF10L, ARHGEF11, ARHGEF12, ARHGEF17, ARHGEF40, ATN1, ATRN, AVPR1A, BRPF3, C2CD2, C4A, C4B, C7, CD81, CDC42BPB, CEBPB,
CERS2, CHPF, CHST3, CIC, CIMIP2B, CLCN7, CNOT12, COBLL1, COL9A3, CSH1, CSH2, CSHL1, CTSA, CTSF, CYP11A1, CYP11B1, CYP17A1, CYP19A1, CYP21A2, DAB2, DAB2IP, DAG1, DENND2B, DHCR24, DHH,
DLG5, ECE1, ELK1, EPHX1, ERF, ERGIC1, FATE1, FDX1, FDXR, FGFRL1, FOSL2, FOXO4, FREM2, GAS2L1, GASK1B, GATA4, GATA6, GH2, GNRHR, GNS, GPC1, GPR78, GRAMD1B, GRINA, H6PD,
HDLBP, HS6ST1, HSD11B1, HSD3B1, HSD3B2, HSPG2, HTRA1, IL6ST, INHA, INHBB, ISM1, ITPKC, ITPR1, KCNK3, KCNQ1, LAMB2, LAMP1, LDLR, LRP1, LYVE1, LZTS2, MAFK, MAP3K5, MC2R, MED25,
METRNL, MIMS2, MINK1, MLLT1, MRO, MXRA7, MYO7A, NAGLU, NCOR2, NDST1, NFE2L1, NFIC, NHSL3, NOTCH2, NPC1, NR4A1, NR5A1, NRK, NUCB1, NUMA1, OBSL1, PACSIN2, PAGE4, PAPPA, PAPPA2,
PAPSS2, PEG3, PLAC1, PLBD2, PLEKHM2, PLXNB2, POR, PSG1, PSG11, PSG3, PSG4, PSG5, PSG6, PSG7, PSG8, PSG9, PTH1R, PTPN23, RAB11FIP5, RAB20, RAB3IL1, RAP1GAP, RBM47, REEP6, RHOB,
RHOU, RRBP1, RUSF1, RXRA, SBNO2, SCAP, SCARB1, SEMA3B, SERPINA5, SERPINF1, SH3PXD2B, SLC23A2, SLC35F5, SLC40A1, SLC47A1, SLC4A2, SLC8B1, SMARCA1, SMOC2, SNX33, SPATA20, SPSB1, SREBF1, ST3GAL4, STAR,
STS, SULT2A1, SUPT6H, SVEP1, TAB3, TAOK2, TBC1D9B, TBX3, TFE3, TGFBR3, TMBIM1, TMEM127, TMEM26, TMEM63B, TNS1, TNS2, TNS3, TNXA, TNXB, TOM1, TPCN1, USP35, ZC3H7B, ZNF275, ZSWIM8
